Gene class: DNA synthesis
Species: Homo sapiens
Database: Human Protein Atlas

Genes (13):
- CCN2 (cellular communication network factor 2)
- CENPF (centromere protein F)
- HROB (homologous recombination factor with OB-fold)
- LIN9 (lin-9 DREAM MuvB core complex component)
- PHB1 (prohibitin 1)
- POLB (DNA polymerase beta)
- POLH (DNA polymerase eta)
- POLI (DNA polymerase iota)
- POLK (DNA polymerase kappa)
- POLL (DNA polymerase lambda)
- REV1 (REV1 DNA directed polymerase)
- TK1 (thymidine kinase 1)
- TK2 (thymidine kinase 2)
